GO0044341 sodium dependent phosphate transport
Mus musculus, miEAA, miRWalk GO mature

microRNAs (3):
- mmu-miR-17-5p
- mmu-miR-19b-3p
- mmu-miR-301b-3p
